Relations of Homo sapiens SELL in MSigDB transcription factor motif sets, through Pathway Commons

SELL has its expression controlled by ETV4; HAND1; IRF1; MYOD1; TCF3.